Organism: Gallus gallus
Source: Gene Ontology annotations
Aspect: biological process
Evidence codes: IBA biological aspect of ancestor; IEA electronic annotation

Genes annotated directly (2):
- CHRNA5 (cholinergic receptor nicotinic alpha 5 subunit): involved in, IBA; IEA
- CHRNA4 (cholinergic receptor nicotinic alpha 4 subunit): involved in, IBA; IEA

Genes annotated directly: involved in, IEA (20):
ADCY1, ADORA2B, ADRA2A, APBA2, BACE1, CHRD, CHRM2, DGKI, DRD2, GIPC1, GLRA3, GRIN3A, GRM7, HIP1, LAMP5, MYO6, NGFR, NOG, PFN2, YWHAH

Genes annotated directly: involved in, IBA (5):
- CHRNA6 (cholinergic receptor nicotinic alpha 6 subunit)
- CHRNA3 (cholinergic receptor nicotinic alpha 3 subunit)
- CHRNA2 (cholinergic receptor nicotinic alpha 2 subunit)
- CHRNA1 (cholinergic receptor nicotinic alpha 1 subunit)
- CHRNB3 (cholinergic receptor nicotinic beta 3 subunit)

Further genes annotated to more specific terms (4):
- FBXL20 (F-box and leucine rich repeat protein 20)
- FMR1 (Fragile X messenger ribonucleoprotein 1)
- FXR1 (FMR1 autosomal homolog 1)
- RAB3A (RAB3A, member RAS oncogene family)

GO term: presynaptic modulation of chemical synaptic transmission
Any process, acting in the presynapse that results in modulation of chemical synaptic transmission.
Identifier: GO:0099171
Parent terms: is a modulation of chemical synaptic transmission
Child terms with annotated genes: regulation of presynaptic dense core granule exocytosis (1); regulation of protein catabolic process at presynapse, modulating synaptic transmission (1); regulation of translation at presynapse, modulating synaptic transmission (2)
